Panel: Renal Macrocystic Disease
Species: Homo sapiens
Database: PanelApp Australia gene panels (green: diagnostic grade; amber: borderline; red: low evidence)
Description: This panel is developed was developed and is maintained by the KidGen Collaborative, and is a consensus panel used by VCGS, GHQ, and RMH. This panel contains genes that cause macrocystic kidney disease. Many of the disorders also have a polycystic liver disease, either as the predominant phenotype or in association with primary kidney cysts.
Parent terms: is a Renal and urinary tract disorders

Genes on the panel (31):
- ALG5 (ALG5 dolichyl-phosphate beta-glucosyltransferase): green, (monoallelic; Polycystic kidney disease 7, MIM# 620056; Multiple small kidney cysts, progressive interstitial fibrosis, and kidney function decline) PMID:35896117
- ALG8 (ALG8 alpha-1,3-glucosyltransferase): green, (monoallelic; Polycystic liver disease 3 with or without kidney cysts, MIM# 617874)
- ALG9 (ALG9 alpha-1,2-mannosyltransferase): green, (both monoallelic and biallelic; Congenital disorder of glycosylation, type Il, MIM#608776; Gillessen-Kaesbach-Nishimura syndrome, MIM#263210) PMID:31395617
- BICC1 (BicC family RNA binding protein 1): amber, (both monoallelic and biallelic; Multicystic dysplastic kidney, MONDO:0015988; polycystic kidney disease, MONDO:0020642)
- CFAP47 (cilia and flagella associated protein 47): red, (x-linked; Cystic kidney disease MONDO:0002473)
- COL4A1 (collagen type IV alpha 1 chain): green, (monoallelic; Angiopathy, hereditary, with nephropathy, aneurysms, and muscle cramps, MIM#	611773) PMID:25719457 PMID:15882279
- COL4A3 (collagen type IV alpha 3 chain): amber, (monoallelic; Alport syndrome MONDO:0018965) PMID:39190485 PMID:38514012
- COL4A4 (collagen type IV alpha 4 chain): amber, (monoallelic; Alport syndrome MONDO:0018965) PMID:38514012
- COL4A5 (collagen type IV alpha 5 chain): amber, (x-linked; Alport syndrome MONDO:0018965) PMID:38790225 PMID:38680391
- CYS1 (cystin 1): green, (biallelic; Polycystic kidney disease MONDO:0020642, CYS1-related) PMID:41720266 PMID:34521872
- DNAJB11 (DnaJ heat shock protein family (Hsp40) member B11): green, (both monoallelic and biallelic (but biallelic mutations cause a more severe disease form); Polycystic kidney disease 6 with or without polycystic liver disease, MIM#618061; Ivermark II syndrome.)
- DZIP1L (DAZ interacting zinc finger protein 1 like): green, (biallelic; Polycystic kidney disease 5, MIM#617610) PMID:28530676
- FLCN (folliculin): green, (monoallelic; Birt-Hogg-Dube syndrome, MIM#	135150)
- GANAB (glucosidase II alpha subunit): green, (monoallelic; Polycystic kidney disease 3, MIM# 600666) PMID:27259053
- HNF1B (HNF1 homeobox B): green, (monoallelic; Renal cysts and diabetes syndrome, MIM# 137920) PMID:39114399 PMID:38044981
- IFT140 (intraflagellar transport 140): green, (monoallelic; {Polycystic kidney disease 9, susceptibility to} MIM#621164) PMID:34890546
- LRP5 (LDL receptor related protein 5): red, (monoallelic; Polycystic liver disease 4 with or without kidney cysts, MIM#	617875) PMID:25920554 PMID:24706814
- MUC1 (mucin 1, cell surface associated): green, (monoallelic; Medullary cystic kidney disease 1 (MIM#174000)) PMID:23396133 PMID:29967284
- NEK8 (NIMA related kinase 8): green, (monoallelic; Polycystic kidney disease 8, MIM# 620903) PMID:37598857
- PKD1 (polycystin 1, transient receptor potential channel interacting): green, (both monoallelic and biallelic (but biallelic mutations cause a more severe disease form); Polycystic kidney disease 1, MIM# 173900)
- PKD2 (polycystin 2, transient receptor potential cation channel): green, (monoallelic; Polycystic kidney disease 2, MIM#613095 AD)
- PKHD1 (PKHD1 ciliary IPT domain containing fibrocystin/polyductin): green, (both monoallelic and biallelic (but biallelic mutations cause a more severe disease form); Polycystic kidney disease 4, with or without hepatic disease, MIM# 263200)
- PMM2 (phosphomannomutase 2): green, (biallelic; Hyperinsulinaemic Hypoglycaemia and Polycystic Kidney Disease (HIPKD), MONDO:0020642, PMM2-related) PMID:28373276 PMID:32595772
- PRKCSH (PRKCSH beta subunit of glucosidase II): green, (monoallelic; Polycystic liver disease 1, MIM# 174050, with or without kidney cysts) PMID:12577059
- SEC16B (SEC16 homolog B, endoplasmic reticulum export factor): amber, (monoallelic; Polycystic liver disease (with or without kidney cysts), MONDO:0000447, SEC16B-related)
- SEC63 (SEC63 protein translocation regulator): green, (monoallelic; Polycystic liver disease 2, MIM#617004) PMID:15133510
- TSC1 (TSC complex subunit 1): green, (monoallelic; Tuberous sclerosis-1, MIM#191100) PMID:32917966
- TSC2 (TSC complex subunit 2): green, (monoallelic; Tuberous sclerosis-2, MIM# 613254)
- UGGT1 (UDP-glucose glycoprotein glucosyltransferase 1): amber, (biallelic; Congenital disorder of glycosylation, type IICC, MIM# 621381)
- UMOD (uromodulin): green, (monoallelic; Tubulointerstitial kidney disease, autosomal dominant, 1, MIM# 162000) PMID:40533238 PMID:23988501
- VHL (von Hippel-Lindau tumor suppressor): green, (monoallelic; von Hippel-Lindau syndrome, MIM#	193300)
